GO term: 3-phosphoshikimate 1-carboxyvinyltransferase activity
Species: Saccharomyces cerevisiae S288C
Database: Gene Ontology annotations
Description: Catalysis of the reaction: 3-phosphoshikimate + phosphoenolpyruvate = 5-O-(1-carboxyvinyl)-3-phosphoshikimate + phosphate.
Identifier: GO:0003866
Parent terms: is a transferase activity, transferring alkyl or aryl (other than methyl) groups
Aspect: molecular function
Evidence codes: IBA biological aspect of ancestor; IDA direct assay; IEA electronic annotation; RCA reviewed computational analysis

Genes annotated directly (1):
- ARO1 (pentafunctional protein ARO1p): enables, IDA PMID:6355828; IEA; IBA; RCA; 2 more
